# CORTISONE ACETATE

Organism: Homo sapiens
Source: DSigDB
Evidence: text mining of abstracts

Genes named with it (2):
- CYP21A2 (cytochrome P450 family 21 subfamily A member 2): PMID 23525308, 21915484, 24330030, 23211577, 23211577, 21098686
- POMC (proopiomelanocortin): PMID 22368128, 20925018, 23179775, 21736538, 21736538, 21114371
